Organism: Canis lupus familiaris
Source: Gene Ontology annotations
Aspect: biological process
Evidence codes: IBA biological aspect of ancestor; IEA electronic annotation; ISS sequence or structural similarity

Genes annotated directly (4):
- A0A8I3MGP6: involved in, IEA
- DAXX (death domain associated protein): involved in, ISS; IEA
- MT1E (metallothionein 1E): involved in, IEA
- MT2A (metallothionein 1H): involved in, IEA

Genes annotated directly: involved in, IBA; IEA (5):
- MT4 (metallothionein 4)
- A0A8I3NL40
- A0A8I3NGB2
- MT-III (transcription initiation factor TFIID subunit 4)
- LOC119877135 (metallothionein-2-like)

Further genes annotated to more specific terms (3):
ABCB6, SLC11A1, SLC39A8

GO term: cellular response to cadmium ion
Any process that results in a change in state or activity of a cell (in terms of movement, secretion, enzyme production, gene expression, etc.) as a result of a cadmium (Cd) ion stimulus.
Identifier: GO:0071276
Synonyms: cellular response to cadmium
Parent terms: is a response to cadmium ion; is a cellular response to metal ion
Child terms with annotated genes: cellular detoxification of cadmium ion (3)
